Organism: Homo sapiens
Source: Probes & Drugs

Targets (12):
- HRH3 (histamine receptor H3): biochemical pActivity 4.75
- CHRNB1 (cholinergic receptor nicotinic beta 1 subunit): antagonist; drug target
- CHRNA2 (cholinergic receptor nicotinic alpha 2 subunit): antagonist
- SLC47A2 (solute carrier family 47 member 2): cellular pActivity 4.6
- SLC22A2 (solute carrier family 22 member 2): cellular pActivity 5.46
- PTGS1 (prostaglandin-endoperoxide synthase 1): biochemical pActivity 4.85
- KCNH2 (potassium voltage-gated channel subfamily H member 2): biochemical pActivity 4.98
- CHRNE (cholinergic receptor nicotinic epsilon subunit): antagonist; drug target
- CHRND (cholinergic receptor nicotinic delta subunit): antagonist; drug target
- CHRNA1 (cholinergic receptor nicotinic alpha 1 subunit): antagonist; drug target
- SLC47A1 (solute carrier family 47 member 1): cellular pActivity 5.72
- CHRNG (cholinergic receptor nicotinic gamma subunit): antagonist; drug target

Compound: VECURONIUM
